Disease: Gaucher disease-ophthalmoplegia-cardiovascular calcification syndrome
Species: Homo sapiens
Database: Orphanet rare diseases and associated genes
Description: Gaucher disease - ophthalmoplegia - cardiovascular calcification is a variant of Gaucher disease, also known as a Gaucher-like disease that is characterized by cardiac involvement.
Identifier: ORPHA:2072
Parent terms: is a Gaucher disease; is a Oculomotor apraxia

Associated genes (1):
- GBA1 (glucosylceramidase beta 1): disease-causing germline mutation(s), PMID:10636167 PMID:20301446
